# CUAAAUG

Organism: Homo sapiens
Source: miEAA, miRBase Seed family mature

microRNAs (1):
hsa-miR-190b-3p
